# PMC3102668-pone.0019774.s020.xls-LR6 Vs LR5-down Regulation-Pig Gene Symbol

Organism: Homo sapiens
Source: Enrichr library Rummagene signatures
Set type: gene sets mined from supplementary tables of open-access papers
Resource: https://rummagene.com/

Labelled down (16):
CCL4L1 CDH11 COL6A1 CCL4 CCNB1 BMPR1B LAMB1 CXCL12 SOX18 FSCN1 ARPC1B CCL4L2 RHOB SEC62 SRSF2 SIRT1

Study: PMC3102668
